dolichol-phosphate-mannose synthase complex
Dictyostelium discoideum, Gene Ontology annotations

A protein complex that possesses dolichyl-phosphate beta-D-mannosyltransferase activity; contains a catalytic subunit, a regulatory subunit, and a third subunit that stabilizes the complex. In human and several other metazoa, the subunits are named DPM1, DPM2 and DPM3, respectively.

Identifier: GO:0033185
Synonyms: dolichyl-phosphate beta-D-mannosyltransferase complex; DPM synthase complex
Parent terms: is a mannosyltransferase complex
Aspect: cellular component
Evidence codes: IBA biological aspect of ancestor

Genes annotated directly (3):
- dpm3 (dolichol-phosphate mannosyltransferase subunit 3): part of, IBA
- dpm2-1 (dolichyl-phosphate mannosyltransferase 2 regulatory subunit): part of, IBA
- dpm2-2 (dolichyl-phosphate mannosyltransferase 2 regulatory subunit): part of, IBA
